# mmu-miR-367-5p

Organism: Mus musculus
Source: DIANA-TarBase v9

Targets supported by HITS-CLIP (3):
Gzmb, Pttg1ip, Zmiz1
